# long-chain fatty acid omega-hydroxylase activity

Organism: Gallus gallus
Source: Gene Ontology annotations
Aspect: molecular function
Evidence codes: IEA electronic annotation

Catalysis of the reaction: an omega-methyl-long-chain fatty acid + O2 + reduced [NADPH--hemoprotein reductase] = an omega-hydroxy-long-chain fatty acid + H+ + H2O + oxidized [NADPH--hemoprotein reductase]. A long-chain fatty acid has an aliphatic tail containing 13 to 22 carbons.

Genes annotated directly (2):
- CYP4V2 (cytochrome P450 family 4 subfamily V member 2): enables, IEA
- CYP2U1 (cytochrome P450 family 2 subfamily U member 1): enables, IEA

Identifier: GO:0102033
Parent terms: is a fatty acid omega-hydroxylase activity
